Organism: Homo sapiens
Source: Probes & Drugs

Targets (19):
- PSMA1 (proteasome 20S subunit alpha 1): biochemical pActivity 8.34
- PSMA2 (proteasome 20S subunit alpha 2): biochemical pActivity 8.34
- PSMA3 (proteasome 20S subunit alpha 3): biochemical pActivity 8.34
- PSMA4 (proteasome 20S subunit alpha 4): biochemical pActivity 8.34
- PSMA5 (proteasome 20S subunit alpha 5): biochemical pActivity 8.34
- PSMA6 (proteasome 20S subunit alpha 6): biochemical pActivity 8.34
- PSMA7 (proteasome 20S subunit alpha 7): biochemical pActivity 8.34
- PSMA8 (proteasome 20S subunit alpha 8): biochemical pActivity 8.34
- PSMB1 (proteasome 20S subunit beta 1): biochemical pActivity 8.34
- PSMB10 (proteasome 20S subunit beta 10): biochemical pActivity 8.34
- PSMB11 (proteasome subunit beta 11): biochemical pActivity 8.34
- PSMB2 (proteasome 20S subunit beta 2): biochemical pActivity 8.34
- PSMB3 (proteasome 20S subunit beta 3): biochemical pActivity 8.34
- PSMB4 (proteasome 20S subunit beta 4): biochemical pActivity 8.34
- PSMB5 (proteasome 20S subunit beta 5): biochemical pActivity 8.34
- PSMB6 (proteasome 20S subunit beta 6): biochemical pActivity 8.34
- PSMB7 (proteasome 20S subunit beta 7): biochemical pActivity 8.34
- PSMB8 (proteasome 20S subunit beta 8): biochemical pActivity 8.34
- PSMB9 (proteasome 20S subunit beta 9): biochemical pActivity 8.34

Compound: PD169454
